microRNA set: GO0016973 poly a posi mrna export from nucleus
Species: Homo sapiens
Database: miEAA, miRWalk GO mature

microRNAs (7):
- hsa-miR-130b-3p
- hsa-miR-18a-3p
- hsa-miR-19b-3p
- hsa-miR-33a-5p
- hsa-miR-615-3p
- hsa-miR-92a-3p
- hsa-miR-92b-3p
